# congenital disorder of glycosylation Iy

Organism: Mus musculus
Source: Alliance of Genome Resources disease annotations
Evidence codes: IEA electronic annotation

A congenital disorder of glycosylation I that is characterized by neurologic abnormalities (global developmental delay in language, social skills and fine and gross motor development, intellectual disability, hypotonia, microcephaly, seizures/epilepsy), facial dysmorphism (deep set eyes, large ears, hypoplastic vermillion of upper lip, large mouth with widely spaced teeth), feeding problems often due to chewing difficulties and aversion to food with certain textures, failure to thrive, gastrointestinal abnormalities (reflux or vomiting) and strabismus and has material basis in hemizygous mutation in the SSR4 gene on chromosome Xq28.

Associated genes (1):
- Ssr4 (signal sequence receptor, delta): implicated via orthology, IEA based on SSR4 (Hsa)

Identifier: DOID:0080574
Synonyms: CDG1Y; CDG IY; CDGIy; congenital disorder of glycosylation 1y; congenital disorder of glycosylation type 1Y; congenital disorder of glycosylation, type Iy
Parent terms: is a congenital disorder of glycosylation type I; is a X-linked recessive disease
